Organism: Homo sapiens
Source: GeneSigDB
Tissue: Prostate
Study organism: Human
Platform: affy_U133Plus2
Source paper: PMID 19351846, SuppTable21

Genes (168):
INSIG1, PLK1, CDC16, ATP6V0E1, ZNF175, SDC2, ACP3, PDE10A, MCM5, OSR2, AMIGO2, NAV3, CYFIP2, MLLT3, PINK1, GFPT1, TNFSF13, PLCB4, SIK3, PRC1, MTMR1, RAD51AP1, NCAPG, TSR1, KLK3,
CTC-203F4.1, CENPU, ZWINT, TTC3, H2AX, TPX2, RBM4B, SOCS2, TM4SF1, NLGN1, SOD2, PTBP1, MYCBP2, SI, BIRC5, TMEM8B, SPC25, MAPK8IP1, LMAN1, MIR601, FEN1, DMXL1, SHCBP1, SLC7A6, TPGS2,
NDC80, CDC7, PMS2P9, PTPRR, BANK1, CTSV, PER3, PIK3R1, UAP1, MALT1, ASNS, GABARAPL3, TUBA1A, MYH10, SDC4, ESPL1, CDC20, RFC3, CHEK1, BUB1, UBE3B, PBK, MYRIP, KLC1, CDK1,
CENPC, CCNA2, SS18, SMC4, CATSPER2P1, KLK2, RACGAP1, TYMS, CCNB2, SLC29A1, CENPA, EXOC3, KIF4A, DGKA, NREP, VEGFA, TMPO, RRM1, DEPDC1, PNISR, RCAN2, TMEM97, NAP1L3, PDSS2, CDC25C,
RRM2, PMAIP1, PTBP2, BUB1B, PTCD1, HPS1, PDIA5, CCNB1, MID1, TRIB1, ZNF45, GGA2, CCNE2, NEK2, VPS13B, MTHFD2, NAMPT, SOS1, GTSE1, IL13RA1, ATXN1, HECA, CDKN3, BABAM2, WNK1,
CENPF, HMMR, BCAP29, KIF20A, PDE9A, TNFRSF10B, STK3, CDC6, PTPN13, AURKB, USP3, LAMB2, APPBP2, STC2, PCLO, CENPM, F2R, TSPAN31, CITED2, EFNB2, RAB3B, NUSAP1, BORA, CRADD, ATAD2,
GSAP, ZWILCH, PIERCE1, HMGB2, AURKA, CLUL1, TPBG, TRMU, OIP5, GALNT7, CENPN, SMARCA2, KIF14, SUCO, CPT2, ZNF292, GLT8D1, B3GALT4

Signature: Prostate_Wang09_181genes
SI Table 2. Genes differentially regulated by OCM
